Set: protein localization to adherens junction (GO:0071896)
Species: Drosophila melanogaster
Database: FlyEnrichr library GO Biological Process GeneRIF Predicted zscore
Set type: genes predicted for the term from their co-expression with genes already linked to it

Genes (17):
cnk Dcr-1 disp enok Ge-1 Ino80 Kdm2 kug kuz mei-41 pds5 Polr2A RasGAP1 Rok Spc105R Src42A trr
